Organism: Rattus norvegicus
Source: Gene Ontology annotations
Aspect: biological process
Evidence codes: IDA direct assay; IMP mutant phenotype; ISO sequence orthology; ISS sequence or structural similarity

Genes annotated directly (4):
- Mir378 (microRNA 378): involved in, IDA (part of response to hypoxia) PMID:25418617
- Pou3f4 (POU class 3 homeobox 4): involved in, ISS; ISO
- Syne1 (spectrin repeat containing nuclear envelope protein 1): involved in, IMP PMID:23863972
- Tbx1 (T-box transcription factor 1): involved in, ISO

Genes annotated directly: acts upstream of or within, ISO (5):
Dspp, Gdf5, Hif1a, Shh, Sox9

Further genes annotated to more specific terms (3):
- Hnf1b (HNF1 homeobox B)
- Wt1 (WT1 transcription factor)
- Bmp7 (bone morphogenetic protein 7)

GO term: negative regulation of mesenchymal cell apoptotic process
Any process that stops, prevents or reduces the frequency, rate or extent of mesenchymal cell apoptotic process.
Identifier: GO:2001054
Parent terms: is a negative regulation of apoptotic process; is a regulation of mesenchymal cell apoptotic process
Regulates: negatively regulates mesenchymal cell apoptotic process
Child terms with annotated genes: negative regulation of mesenchymal cell apoptotic process involved in nephron morphogenesis (1); negative regulation of mesenchymal cell apoptotic process involved in metanephros development (2)
